GOBP_RESPONSE_TO_L_ASCORBIC_ACID
Mus musculus, MSigDB 2026.2.Mm, GO biological process

response to L-ascorbic acid

Exact source: GO:0033591

Members (5):
Cat Gstp1 Itga2 Lep Sod2
